Organism: Homo sapiens
Source: DGIdb

Targets (5):
- HTR1A (5-hydroxytryptamine receptor 1A): agonist; GuideToPharmacology
- HTR1D (5-hydroxytryptamine receptor 1D): agonist; ChEMBL, GuideToPharmacology, TEND, TTD, TdgClinicalTrial
- HTR1B (5-hydroxytryptamine receptor 1B): agonist; ChEMBL, GuideToPharmacology, TEND, TdgClinicalTrial
- HTR1F (5-hydroxytryptamine receptor 1F): agonist; GuideToPharmacology
- HTR1E (5-hydroxytryptamine receptor 1E): agonist; GuideToPharmacology

Compound: RIZATRIPTAN BENZOATE
